Organism: Homo sapiens
Source: Harmonizome dataset PFOCR Pathway Figure Associations 2024
Set type: pathway
Association: protein-pathway associations extracted from figures in published literature
Measurement: association by literature curation

Genes (9):
GCLC, GCLM, GPX1, GPX5, GSR, GSS, GSTM1, GSTM5, NRF1

Gene list: PMC1559555__F1
GSH metabolic pathway (Pathway Figure Optical Character Recognition, )
Study: PMC1559555
Link: https://pfocr.wikipathways.org/figures/PMC1559555__F1.html
